# TNNT2

Organism: Homo sapiens
Source: miEAA, NPInter mature

microRNAs (10):
- hsa-miR-644a
- hsa-miR-1260a
- hsa-miR-9-3p
- hsa-miR-1260b
- hsa-miR-486-3p
- hsa-miR-1224-3p
- hsa-miR-147a
- hsa-miR-3119
- hsa-miR-637
- hsa-miR-4302
